NAD+-protein-C-terminal glycine ADP-ribosyltransferase activity (GO:0140802)
Homo sapiens, miEAA, GO Annotations indirect mature

microRNAs (2):
- hsa-miR-124-3p
- hsa-miR-21-5p
